DL-Glutamic acid TTD 00007645
Homo sapiens, Enrichr library DSigDB

Set type: genes related to a drug: targets, kinase assay hits, perturbation signatures and literature links
Resource: http://tanlab.ucdenver.edu/DSigDB/DSigDBv1.0/

Genes (13):
GRIK1, GRM1, GRM2, GRIA1, ADORA3, GRM4, GRIA2, GRM8, EHMT2, GRIN1, GRM5, GRIN2B, GRIN2A
